Organism: Gallus gallus
Source: Gene Ontology annotations
Aspect: molecular function
Evidence codes: IBA biological aspect of ancestor; IDA direct assay; IEA electronic annotation

Genes annotated directly (2):
- SLC52A3 (solute carrier family 52 member 3): enables, IEA; IBA
- RBP (riboflavin binding protein): enables, IDA PMID:3997791; IBA

GO term: riboflavin transmembrane transporter activity
Enables the transfer of riboflavin from one side of a membrane to the other. Riboflavin (vitamin B2) is a water-soluble B-complex vitamin, converted in the cell to FMN and FAD, cofactors required for the function of flavoproteins.
Identifier: GO:0032217
Parent terms: is a vitamin transmembrane transporter activity
